# syndromic microphthalmia 16

Organism: Rattus norvegicus
Source: Alliance of Genome Resources disease annotations
Evidence codes: IEA electronic annotation

An isolated microphthalmia that is characterized by bilateral severe microphthalmia or anophthalmia with variable presence of midline defects, including cleft lip and palate, absence of frontal and/or sphenoidal sinuses, and absent pituitary gland and that has material basis in compound heterozygous mutation in the RAX gene on chromosome 18q21.

Associated genes (1):
- Rax (retina and anterior neural fold homeobox): implicated via orthology, IEA based on RAX (Hsa)

Identifier: DOID:0060842
Synonyms: isolated microphthalmia 3; MCOP3; RAX-related condition
Parent terms: is a autosomal recessive disease; is a syndromic microphthalmia; is a isolated microphthalmia
